Compound: clemizole
Species: Homo sapiens
Database: DrugCentral

Targets (5):
- TRPC5 (transient receptor potential cation channel subfamily C member 5): blocker; pIC50 5.96; ion channel
- TRPC3 (transient receptor potential cation channel subfamily C member 3): blocker; pIC50 5.04; ion channel
- TRPC6 (transient receptor potential cation channel subfamily C member 6): blocker; pIC50 5.89; ion channel
- HRH4 (histamine receptor H4): pKi 6.396; gpcr
- TRPC4 (transient receptor potential cation channel subfamily C member 4): blocker; pIC50 5.19; ion channel
